Organism: Caenorhabditis elegans
Source: Alliance of Genome Resources curated wild-type expression

Genes expressed here (2):
- lin-17 (Frizzled-4): (Nematoda Life Stage, in situ reporter) PMID:8804313
- lin-29 (C2H2-type domain-containing protein;Zinc finger transcription factor lin-29): (Nematoda Life Stage, immunohistochemistry) PMID:9986728

Structure: B.pa
post-embryonic cell of pedigree B.pa
Identifier: WBbt:0007072
Parent terms: is a post-embryonic cell
